Abnormal oral cavity morphology
Homo sapiens, Human Phenotype Ontology gene annotations

Abnormality of the oral cavity, i.e., the opening or hollow part of the mouth.

Identifier: HP:0000163
Synonyms: Abnormality of the oral cavity
Parent terms: is a Abnormal oral morphology
Child terms with annotated genes: Abnormal lip morphology (1313); Abnormal palate morphology (1238); Abnormal oral frenulum morphology (80); Orofacial cleft (688); Abnormal alveolar ridge morphology (49); Abnormal salivary gland morphology (31); Abnormality of mouth size (447); Abnormality of mouth shape (318); Abnormal oral mucosa morphology (391); Abnormal tongue morphology (397); Neoplasm of the oral cavity (66); Abnormal mandibular ramus morphology (6)
Further genes annotated only to more specific terms: 2128

Genes with this phenotype in their diseases (34):
- BBS4 (Bardet-Biedl syndrome 4): Bardet-Biedl syndrome (ORPHA:110, frequent)
- PTPN22 (protein tyrosine phosphatase non-receptor type 22): Granulomatosis with polyangiitis (ORPHA:900, very frequent)
- UBB (ubiquitin B): Cleft hard palate (ORPHA:101023, frequent)
- IFT74 (intraflagellar transport 74): Bardet-Biedl syndrome (ORPHA:110, frequent)
- TTC8 (tetratricopeptide repeat domain 8): Bardet-Biedl syndrome (ORPHA:110, frequent)
- MKS1 (MKS transition zone complex subunit 1): Bardet-Biedl syndrome (ORPHA:110, frequent)
- PRTN3 (proteinase 3): Granulomatosis with polyangiitis (ORPHA:900, very frequent)
- IFT172 (intraflagellar transport 172): Bardet-Biedl syndrome (ORPHA:110, frequent)
- HLA-DPB1 (major histocompatibility complex, class II, DP beta 1): Granulomatosis with polyangiitis (ORPHA:900, very frequent)
- BBIP1 (BBSome interacting protein 1): Bardet-Biedl syndrome (ORPHA:110, frequent)
- CFAP418 (cilia and flagella associated protein 418): Bardet-Biedl syndrome (ORPHA:110, frequent)
- WDPCP (WD repeat containing planar cell polarity effector): Bardet-Biedl syndrome (ORPHA:110, frequent)
- CEP290 (centrosomal protein 290): Bardet-Biedl syndrome (ORPHA:110, frequent)
- BBS10 (Bardet-Biedl syndrome 10): Bardet-Biedl syndrome (ORPHA:110, frequent)
- LZTFL1 (leucine zipper transcription factor like 1): Bardet-Biedl syndrome (ORPHA:110, frequent)
- MKKS (MKKS centrosomal shuttling protein): Bardet-Biedl syndrome (ORPHA:110, frequent)
- ARL6 (ARF like GTPase 6): Bardet-Biedl syndrome (ORPHA:110, frequent)
- CARD14 (caspase recruitment domain family member 14): Pityriasis rubra pilaris (ORPHA:2897, occasional)
- TRIM32 (tripartite motif containing 32): Bardet-Biedl syndrome (ORPHA:110, frequent)
- HLA-DPA1 (major histocompatibility complex, class II, DP alpha 1): Granulomatosis with polyangiitis (ORPHA:900, very frequent)
- BBS2 (Bardet-Biedl syndrome 2): Bardet-Biedl syndrome (ORPHA:110, frequent)
- BBS9 (Bardet-Biedl syndrome 9): Bardet-Biedl syndrome (ORPHA:110, frequent)
- SCAPER (S-phase cyclin A associated protein in the ER): Bardet-Biedl syndrome (ORPHA:110, frequent)
- BBS12 (Bardet-Biedl syndrome 12): Bardet-Biedl syndrome (ORPHA:110, frequent)
- NPHP1 (nephrocystin 1): Bardet-Biedl syndrome (ORPHA:110, frequent)
- CEP19 (centrosomal protein 19): Bardet-Biedl syndrome (ORPHA:110, frequent)
- CTLA4 (cytotoxic T-lymphocyte associated protein 4): Granulomatosis with polyangiitis (ORPHA:900, very frequent)
- BBS1 (Bardet-Biedl syndrome 1): Bardet-Biedl syndrome (ORPHA:110, frequent)
- IFT27 (intraflagellar transport 27): Bardet-Biedl syndrome (ORPHA:110, frequent)
- SDCCAG8 (SHH signaling and ciliogenesis regulator SDCCAG8): Bardet-Biedl syndrome (ORPHA:110, frequent)
- BBS7 (Bardet-Biedl syndrome 7): Bardet-Biedl syndrome (ORPHA:110, frequent)
- BBS5 (Bardet-Biedl syndrome 5): Bardet-Biedl syndrome (ORPHA:110, frequent)
- SCLT1 (sodium channel and clathrin linker 1): Bardet-Biedl syndrome (ORPHA:110, frequent)
- GRHL3 (grainyhead like transcription factor 3): Cleft hard palate (ORPHA:101023, frequent)
